Phenotype: blood vessel
Species: Danio rerio
Database: ZFIN single-gene phenotypes, by affected structure or process
Description: Any of the tubular multi-tissue structures through which blood circulates in the body.
Identifier: ZFA:0005314
Parent terms: is a multi-tissue structure; part of blood vasculature
Child terms with annotated genes: artery (347); vein (257); intersegmental vessel (363); dorsal longitudinal anastomotic vessel (116); hepatic sinusoid (6); cranial blood vessel (97); fin blood vessel (5); interrenal vessel (3); interconnecting vessels (3)
Aspect: zebrafish anatomy
Further genes annotated only to more specific terms: 651

Genes whose perturbation gives this phenotype (30):
- adnp2a (ADNP homeobox 2a): (blood absent) WT + MO1-adnp2a ZDB-PUB-121019-39
- amotl2a (angiomotin like 2a): (unlumenized) y1Tg + MO1-amotl2a ZDB-PUB-111011-1
- dll4 (delta like canonical Notch ligand 4): (increased amount) bns157Tg + MO4-dll4 ZDB-PUB-201002-107
- dre-mir-132-1 (microRNA 132-1): (cell-cell junction decreased amount) s843Tg; sd2Tg + MO1-dre-mir-132-1 ZDB-PUB-170422-7
- dre-mir-462 (microRNA 462): (spatial pattern) WT + MO1-dre-mir-462 ZDB-PUB-181127-30
- dre-mir-731 (microRNA 731): (spatial pattern) WT + MO1-dre-mir-731 ZDB-PUB-181127-30
- eng (endoglin): (increased diameter) eng<mu130/mu130> ZDB-PUB-170523-5
- etsrp (ETS1-related protein): (decreased distribution) s843Tg + MO2-etsrp ZDB-PUB-200708-10; (decreased distribution) etsrp<y11/y11>; s843Tg ZDB-PUB-200708-10; (spatial pattern) etsrp<y11/y11>; s843Tg ZDB-PUB-200708-10; 3 more
- fsd1 (fibronectin type III and SPRY domain containing 1): (cilium decreased amount) hsc5Tg; pku6Tg + MO1-fsd1 ZDB-PUB-190425-9; (cilium decreased length) hsc5Tg; pku6Tg + MO1-fsd1 ZDB-PUB-190425-9
- glo1 (glyoxalase 1): (morphology) y1Tg + MO2-glo1 + MO4-tp53 ZDB-PUB-140806-5; (increased branchiness) y1Tg + MO2-glo1 + MO4-tp53 ZDB-PUB-140806-5; (morphology) y1Tg + MO1-glo1 + MO4-tp53 ZDB-PUB-140806-5; 1 more
- grik5 (glutamate ionotropic receptor kainate type subunit 5): (decreased amount) la116Tg + MO1-grik5 ZDB-PUB-190305-2
- gucy1a1 (guanylate cyclase 1 soluble subunit alpha 1): (increased diameter) gucy1a1<zf3477/+> (AB) ZDB-PUB-210316-11; (increased diameter) gucy1a1<zf3477/zf3477> (AB) ZDB-PUB-210316-11
- hspg2 (heparan sulfate proteoglycan 2): (decreased amount) zn1Tg + MO1-hspg2 ZDB-PUB-090511-20
- ift88 (intraflagellar transport 88 homolog): (cilium decreased amount) hsc5Tg; pku6Tg + MO1-ift88 ZDB-PUB-190425-9
- kif3a (kinesin family member 3A): (cilium decreased length) hsc5Tg; pku6Tg + MO1-kif3a ZDB-PUB-190425-9; (cilium decreased amount) hsc5Tg; pku6Tg + MO1-kif3a ZDB-PUB-190425-9
- lmo2 (LIM domain only 2 (rhombotin-like 1)): (morphology) sd2Tg; y1Tg + MO1-lmo2 + MO2-lmo2 ZDB-PUB-130110-15
- mir-ntu1: (increased amount) WT + MO1-mir-ntu1 ZDB-PUB-190119-2
- ndst1b (N-deacetylase/N-sulfotransferase (heparan glucosaminyl) 1b): (decreased width) y1Tg + MO1-ndst1b ZDB-PUB-091101-17
- pdcd2 (programmed cell death 2): (has fewer parts of type blood cell) WT + MO2-pdcd2 ZDB-PUB-120718-38; (blood lacks parts or has fewer parts of type nucleate erythrocyte) sd2Tg + MO2-pdcd2 ZDB-PUB-120718-38
- pdx1 (pancreatic and duodenal homeobox 1): (morphology) y1Tg + MO1-pdx1 + MO4-tp53 ZDB-PUB-140806-5; (increased branchiness) y1Tg + MO1-pdx1 + MO4-tp53 ZDB-PUB-140806-5; (tight junction loose) pdx1<sa280/sa280>; y1Tg/+ ZDB-PUB-200229-10
- pkd2 (polycystic kidney disease 2): (cilium decreased amount) hsc5Tg; pku6Tg + MO3-pkd2 ZDB-PUB-190425-9; (cilium decreased length) hsc5Tg; pku6Tg + MO3-pkd2 ZDB-PUB-190425-9; (decreased diameter) AB + MO3-pkd2 ZDB-PUB-190625-10
- sbds (SBDS ribosome maturation factor): (decreased accumulation blood vessel lipid) sbds<nu132/nu132> ZDB-PUB-200810-8
- slc2a3a (solute carrier family 2 member 3a): (permeable) WT + MO1-slc2a3a ZDB-PUB-110110-4
- stn1 (STN1 subunit of CST complex): (dilated) y1Tg + MO1-stn1 ZDB-PUB-160721-4; (increased amount) y1Tg + MO1-stn1 ZDB-PUB-160721-4
- syf2 (SYF2 pre-mRNA-splicing factor): (decreased amount) y1Tg + MO1-syf2 ZDB-PUB-120327-13
- tnnt2a (troponin T type 2a (cardiac)): (collapsed) pt505Tg; y7Tg + MO1-tnnt2a ZDB-PUB-110325-2
- tsc2 (TSC complex subunit 2): (increased diameter) tsc2<vu242/vu242>; y1Tg ZDB-PUB-130422-3
- ube3d (ubiquitin protein ligase E3D): (increased amount) pku6Tg; y1Tg + MO1-ube3d (TU) ZDB-PUB-200403-152; (increased distribution) pku6Tg; y1Tg + MO1-ube3d (TU) ZDB-PUB-200403-152
- vhl (von Hippel-Lindau tumor suppressor): (increased diameter) vhl<hu2081/+>; vhl<hu2117/+>; s843Tg ZDB-PUB-100330-19
- xpr1b (xenotropic and polytropic retrovirus receptor 1b): (mislocalised) xpr1b<st87/+>; xpr1b<st89/+> ZDB-PUB-140917-11
